Organism: Mus musculus
Source: miEAA, GO Annotations mature

microRNAs (2):
- mmu-miR-30c-5p
- mmu-miR-34a-5p

microRNA set: negative regulation of lipid transporter activity (GO:0110114)
